OMIM Gene-Disease Associations
Organism: Homo sapiens
Source: Harmonizome
Disease- or phenotype-causing gene mutations for heritable human diseases or phenotypes curated from biomedical publications

## epidermolysis bullosa simplex, recessive 1
Genes: KRT14, KRT5

## hypogonadotropic hypogonadism 20 with or without anosmia
Genes: FGF17

## ataxia, early-onset, with oculomotor apraxia and hypoalbuminemia
Genes: APTX

## {celiac disease, susceptibility to, 3}
Genes: CTLA4

## mental retardation, severe, with spasticity and tapetoretinal degeneration
Genes: MRST

## keratosis follicularis spinulosa decalvans, x-linked
Genes: MBTPS2

## combined oxidative phosphorylation deficiency 5
Genes: MRPS22

## ciliary dyskinesia, primary, 7, with or without situs inversus
Genes: DNAH11

## corpus callosum, agenesis of, with mental retardation, ocular coloboma and micrognathia
Genes: IGBP1

## pontocerebellar hypoplasia, type 10
NT MGI. (Human Disease Ontology, DOID_0060279)
Genes: CLP1

## [hair morphology 1, hair thickness]
Genes: EDAR

## adrenal insufficiency, congenital, with 46xy sex reversal, partial or complete
OMIM mapping confirmed by DO. [SN]. (Human Disease Ontology, DOID_0050546)
Genes: CYP11A1

## macular dystrophy with central cone involvement
Genes: MFSD8

## cerebellar ataxia, nonprogressive, with mental retardation
Genes: CAMTA1

## otodental dysplasia chromsome deletion syndrome
Genes: OTDD

## hypertrophic osteoarthropathy, primary, autosomal recessive 2
Genes: SLCO2A1

## hemorrhagic diathesis due to 'antithrombin' pittsburgh
Genes: SERPINA1

## disordered steroidogenesis due to cytochrome p450 oxidoreductase
Genes: POR

## mental retardation, x-linked 23
Genes: MRX23

## fibrosis of extraocular muscles, congenital, 3a
Genes: TUBB3

## hyperparathyroidism, neonatal
Genes: CASR

## {pregnancy loss, susceptibility to}
Genes: SYCP3

## spastic paraplegia 32, autosomal recessive
Genes: SPG32

## mental retardation, autosomal dominant 26
Genes: AUTS2

## colorectal cancer, hereditary nonpolyposis, type 7
Genes: MLH3

## amyotrophic lateral sclerosis 3
A type of ALS with loci associated with the disease located_in chromosome 18. (Human Disease Ontology, DOID_0060195)
Genes: ALS3

## spinocerebellar ataxia, autosomal recessive 8
Genes: SYNE1

## {mycobacterium tuberculosis, susceptibility to, 2}
Genes: MTBS2

## rett syndrome, congenital variant
Genes: FOXG1

## {diabetes mellitus, insulin-dependent, 4}
Genes: IDDM4

